hsa00360 Phenylalanine metabolism
Homo sapiens, miEAA, miRWalk Pathways mature

microRNAs (30):
hsa-let-7a-5p, hsa-let-7b-5p, hsa-let-7d-5p, hsa-miR-1-3p, hsa-miR-124-3p, hsa-miR-145-5p, hsa-miR-148b-3p, hsa-miR-155-5p, hsa-miR-16-5p, hsa-miR-17-3p, hsa-miR-181a-5p, hsa-miR-186-5p, hsa-miR-192-5p, hsa-miR-196a-5p, hsa-miR-215-5p, hsa-miR-22-3p, hsa-miR-30a-5p, hsa-miR-320a-3p, hsa-miR-335-5p, hsa-miR-342-3p, hsa-miR-423-3p, hsa-miR-451a, hsa-miR-484, hsa-miR-632, hsa-miR-7-5p,
hsa-miR-744-5p, hsa-miR-769-5p, hsa-miR-9-5p, hsa-miR-92a-3p, hsa-miR-93-3p
